Gene list: TG(22:5(4Z,7Z,10Z,13Z,16Z)/18:1(9Z)/22:6(4Z,7Z,10Z,13Z,16Z,19Z))
Species: Homo sapiens
Database: Harmonizome dataset HMDB Metabolites of Enzymes
Link: http://www.hmdb.ca/metabolites/HMDB54995
Set type: metabolite
Association: protein-metabolite associations by manual literature curation
Measurement: association by literature curation

Genes (34):
- MGLL (monoglyceride lipase)
- CPT1B (carnitine palmitoyltransferase 1B)
- DGAT1 (diacylglycerol O-acyltransferase 1)
- PNPLA3 (patatin like domain 3, 1-acylglycerol-3-phosphate O-acyltransferase)
- CPT1A (carnitine palmitoyltransferase 1A)
- LIPC (lipase C, hepatic type)
- DGAT2 (diacylglycerol O-acyltransferase 2)
- LPL (lipoprotein lipase)
- APOB (apolipoprotein B)
- APOA1 (apolipoprotein A1)
- CES1 (carboxylesterase 1)
- CD36 (CD36 molecule (CD36 blood group))
- P4HB (prolyl 4-hydroxylase subunit beta)
- MOGAT2 (monoacylglycerol O-acyltransferase 2)
- LIPG (lipase G, endothelial type)
- SLC27A1 (solute carrier family 27 member 1)
- MOGAT3 (monoacylglycerol O-acyltransferase 3)
- MOGAT1 (monoacylglycerol O-acyltransferase 1)
- APOC3 (apolipoprotein C3)
- LIPA (lipase A, lysosomal acid type)
- CETP (cholesteryl ester transfer protein)
- PNPLA4 (patatin like domain 4, phospholipase and triacylglycerol lipase)
- CEL (carboxyl ester lipase)
- CPT2 (carnitine palmitoyltransferase 2)
- MTTP (microsomal triglyceride transfer protein)
- LIPF (lipase F, gastric type)
- PNLIPRP1 (pancreatic lipase related protein 1)
- APOE (apolipoprotein E)
- LIPE (lipase E, hormone sensitive type)
- APOA4 (apolipoprotein A4)
- APOA5 (apolipoprotein A5)
- PNLIP (pancreatic lipase)
- PLB1 (phospholipase B1)
- PNLIPRP2 (pancreatic lipase related protein 2 (gene/pseudogene))
